# BL2853 (MED18)

Organism: Homo sapiens
Source: Harmonizome dataset NURSA Protein Complexes
Set type: protein complex
Association: protein-protein complex associations by identification of protein in complex recovered using IP-MS
Measurement: protein complex by immuno-precipitation followed by mass spectrometry

Genes (103):
- AARSD1 (alanyl-tRNA synthetase domain containing 1)
- ACTG1 (actin gamma 1)
- ANXA2 (annexin A2)
- BLM (BLM RecQ like helicase)
- C4B (complement C4B (Chido/Rodgers blood group))
- CCAR2 (cell cycle and apoptosis regulator 2)
- CCT2 (chaperonin containing TCP1 subunit 2)
- CCT3 (chaperonin containing TCP1 subunit 3)
- CCT6A (chaperonin containing TCP1 subunit 6A)
- CLIP1 (CAP-Gly domain containing linker protein 1)
- CLIP2 (CAP-Gly domain containing linker protein 2)
- CPAP (centrosome assembly and centriole elongation protein)
- DDB1 (damage specific DNA binding protein 1)
- DDX17 (DEAD-box helicase 17)
- DDX39A (DExD-box helicase 39A)
- DDX3X (DEAD-box helicase 3 X-linked)
- DDX3Y (DEAD-box helicase 3 Y-linked)
- DDX46 (DEAD-box helicase 46)
- DDX5 (DEAD-box helicase 5)
- DIAPH3 (diaphanous related formin 3)
- DNAJB1 (DnaJ heat shock protein family (Hsp40) member B1)
- DNAJB4 (DnaJ heat shock protein family (Hsp40) member B4)
- DSP (desmoplakin)
- EEF1A1 (eukaryotic translation elongation factor 1 alpha 1)
- EEF1A2 (eukaryotic translation elongation factor 1 alpha 2)
- EIF4A2 (eukaryotic translation initiation factor 4A2)
- EIF4A3 (eukaryotic translation initiation factor 4A3)
- FAM209A (family with sequence similarity 209 member A)
- FIP1L1 (factor interacting with PAPOLA and CPSF1)
- GAR1 (GAR1 ribonucleoprotein)
- GFOD3P (Gfo/Idh/MocA-like oxidoreductase domain containing 3, pseudogene)
- GTF2I (general transcription factor IIi)
- GTF2IRD2B (GTF2I repeat domain containing 2B)
- HCFC1 (host cell factor C1)
- HDLBP (high density lipoprotein binding protein)
- HLTF (helicase like transcription factor)
- HNRNPM (heterogeneous nuclear ribonucleoprotein M)
- HNRNPU (heterogeneous nuclear ribonucleoprotein U)
- HSP90AA1 (heat shock protein 90 alpha family class A member 1)
- HSP90AB1 (heat shock protein 90 alpha family class B member 1)
- HSPA1B (heat shock protein family A (Hsp70) member 1B)
- HSPA2 (heat shock protein family A (Hsp70) member 2)
- HSPA5 (heat shock protein family A (Hsp70) member 5)
- HSPA6 (heat shock protein family A (Hsp70) member 6)
- HSPA8 (heat shock protein family A (Hsp70) member 8)
- KIF23 (kinesin family member 23)
- KIF2C (kinesin family member 2C)
- KIFC1 (kinesin family member C1)
- LARS1 (leucyl-tRNA synthetase 1)
- LMNA (lamin A/C)
- LRRC8B (leucine rich repeat containing 8 VRAC subunit B)
- LYZ (lysozyme)
- MAD1L1 (mitotic arrest deficient 1 like 1)
- MAGEB1 (MAGE family member B1)
- MATR3 (matrin 3)
- MED12 (mediator complex subunit 12)
- MKI67 (marker of proliferation Ki-67)
- MSH6 (mutS homolog 6)
- NELFB (negative elongation factor complex member B)
- NFRKB (nuclear factor related to kappaB binding protein)
- NIBAN2 (niban apoptosis regulator 2)
- NOLC1 (nucleolar and coiled-body phosphoprotein 1)
- NR2F6 (nuclear receptor subfamily 2 group F member 6)
- NSUN5 (NOP2/Sun RNA methyltransferase 5)
- NUMA1 (nuclear mitotic apparatus protein 1)
- PCBP1 (poly(rC) binding protein 1)
- PCBP2 (poly(rC) binding protein 2)
- PCMT1 (protein-L-isoaspartate (D-aspartate) O-methyltransferase)
- POLDIP3 (DNA polymerase delta interacting protein 3)
- POLR1A (RNA polymerase I subunit A)
- POLR1C (RNA polymerase I and III subunit C)
- PTBP1 (polypyrimidine tract binding protein 1)
- RACGAP1 (Rac GTPase activating protein 1)
- RBM39 (RNA binding motif protein 39)
- RFC2 (replication factor C subunit 2)
- RFC4 (replication factor C subunit 4)
- RFC5 (replication factor C subunit 5)
- RIF1 (replication timing regulatory factor 1)
- RPRD2 (regulation of nuclear pre-mRNA domain containing 2)
- RUVBL1 (RuvB like AAA ATPase 1)
- RUVBL2 (RuvB like AAA ATPase 2)
- SEC31A (SEC31 homolog A, COPII component)
- SEPTIN2 (septin 2)
- SEPTIN9 (septin 9)
- SFPQ (splicing factor proline and glutamine rich)
- SMARCB1 (SWI/SNF related BAF chromatin remodeling complex subunit B1)
- SYMPK (symplekin scaffold protein)
- TARDBP (TAR DNA binding protein)
- TCOF1 (treacle ribosome biogenesis factor 1)
- TFIP11 (tuftelin interacting protein 11)
- TOP2A (DNA topoisomerase II alpha)
- TOP2B (DNA topoisomerase II beta)
- TRIM28 (tripartite motif containing 28)
- TRIP13 (thyroid hormone receptor interactor 13)
- TUBA3E (tubulin alpha 3e)
- TUBB (tubulin beta class I)
- TUBB2A (tubulin beta 2A class IIa)
- TUBB4B (tubulin beta 4B class IVb)
- TUBB6 (tubulin beta 6 class V)
- TUBB7P (tubulin beta 7 pseudogene)
- WRNIP1 (WRN helicase interacting protein 1)
- XRCC6 (X-ray repair cross complementing 6)
- ZEB2 (zinc finger E-box binding homeobox 2)
